Gene list: RECOMBINANT FAS LIGAND
Species: Homo sapiens
Database: Harmonizome dataset DGIdb Drug Targets 2026
Link: https://dgidb.org/results?searchType=drug&searchTerms=RECOMBINANT FAS LIGAND
Set type: drug
Association: protein-drug associations by data aggregation and curation
Measurement: association by data aggregation

Genes (15):
- FADD (Fas associated via death domain)
- LUM (lumican)
- TXNIP (thioredoxin interacting protein)
- FOXO1 (forkhead box O1)
- FAS (Fas cell surface death receptor)
- MUC1 (mucin 1, cell surface associated)
- FCGR3B (Fc gamma receptor IIIb)
- ITGB2 (integrin subunit beta 2)
- CTLA4 (cytotoxic T-lymphocyte associated protein 4)
- CASP3 (caspase 3)
- FCGR3A (Fc gamma receptor IIIa)
- PRL (prolactin)
- BCL2 (BCL2 apoptosis regulator)
- PIK3CG (phosphatidylinositol-4,5-bisphosphate 3-kinase catalytic subunit gamma)
- TP53 (tumor protein p53)
